Organism: Mus musculus
Source: Gene Ontology annotations
Aspect: molecular function
Evidence codes: IBA biological aspect of ancestor; IDA direct assay; IEA electronic annotation; IMP mutant phenotype; ISO sequence orthology; ISS sequence or structural similarity

Genes annotated directly (3):
- Ryr3 (ryanodine receptor 3): enables, IMP PMID:8702664; IDA PMID:9582272; IEA; ISS; 1 more
- Ryr1 (ryanodine receptor 1, skeletal muscle): enables, IMP PMID:7621815; IEA; ISS; IBA; 1 more
- Ryr2 (ryanodine receptor 2, cardiac): enables, IDA PMID:14593104; IDA PMID:17431507; IEA; IBA; 1 more

Complexes and other annotated entities (2):
- Ryanodine 1 complex: enables, IDA PMID:7621815
- Ryanodine 2 complex: enables, IDA PMID:12324472

GO term: ryanodine-sensitive calcium-release channel activity
Enables transmembrane transfer of calcium ions from an intracellular store to the cytosol on induction by increased calcium concentration and is sensitive to the plant alkaloid ryanodine.
Identifier: GO:0005219
Parent terms: is a calcium-induced calcium release activity
